# inosine-5,-phosphate biosynthesis II

Organism: Saccharomyces cerevisiae
Source: YeastCyc, ConsensusPathDB

Genes (5):
- ADE16 (bifunctional phosphoribosylaminoimidazolecarboxamide formyltransferase/IMP cyclohydrolase ADE16)
- ADE13 (adenylosuccinase ADE13)
- ADE17 (bifunctional phosphoribosylaminoimidazolecarboxamide formyltransferase/IMP cyclohydrolase ADE17)
- ADE1 (phosphoribosylaminoimidazolesuccinocarboxamide synthase)
- ADE2 (phosphoribosylaminoimidazole carboxylase ADE2)
